# leukocyte migration involved in immune response

Organism: Rattus norvegicus
Source: Gene Ontology annotations
Aspect: biological process
Evidence codes: IMP mutant phenotype; ISO sequence orthology

The movement of a leukocyte within or between different tissues and organs of the body as part of an immune response.

Genes annotated directly (3):
- Cxcr2 (C-X-C motif chemokine receptor 2): involved in, IMP PMID:27879294
- Fut7 (fucosyltransferase 7): acts upstream of or within, ISO
- Plec (plectin): involved in, ISO

Identifier: GO:0002522
Synonyms: immune cell migration during immune response; immune cell trafficking during immune response; leucocyte migration during immune response; leucocyte trafficking during immune response; leukocyte trafficking during immune response
Parent terms: is a immune effector process; is a leukocyte migration; part of immune response
